Organism: Mus musculus
Source: miEAA, GO Annotations indirect mature

microRNAs (89):
- mmu-miR-669m-5p
- mmu-miR-351-5p
- mmu-miR-3110-5p
- mmu-miR-129-1-3p
- mmu-miR-143-3p
- mmu-miR-425-5p
- mmu-miR-212-3p
- mmu-miR-21a-3p
- mmu-miR-34a-3p
- mmu-miR-27a-5p
- mmu-miR-466i-5p
- mmu-miR-149-5p
- mmu-miR-105
- mmu-miR-132-3p
- mmu-miR-302a-3p
- mmu-miR-15a-5p
- mmu-miR-466m-5p
- mmu-miR-125b-5p
- mmu-miR-3473c
- mmu-miR-296-3p
- mmu-miR-3101-5p
- mmu-miR-34b-5p
- mmu-miR-223-3p
- mmu-miR-466g
- mmu-miR-150-5p
- mmu-miR-1968-5p
- mmu-miR-181c-3p
- mmu-miR-181a-5p
- mmu-miR-295-3p
- mmu-miR-694
- mmu-miR-3087-3p
- mmu-miR-129-2-3p
- mmu-miR-706
- mmu-miR-216a-5p
- mmu-miR-466i-3p
- mmu-miR-5127
- mmu-miR-1306-5p
- mmu-miR-291a-3p
- mmu-miR-136-5p
- mmu-miR-717
- mmu-miR-340-5p
- mmu-miR-509-5p
- mmu-miR-466f-5p
- mmu-miR-297a-5p
- mmu-miR-124-3p
- mmu-miR-301b-3p
- mmu-miR-3064-5p
- mmu-miR-692
- mmu-miR-758-3p
- mmu-miR-155-5p
- mmu-miR-182-5p
- mmu-miR-377-3p
- mmu-miR-3097-3p
- mmu-miR-466h-5p
- mmu-miR-466q
- mmu-miR-27a-3p
- mmu-miR-421-5p
- mmu-miR-9-5p
- mmu-miR-466j
- mmu-miR-19a-3p
- mmu-miR-302d-3p
- mmu-miR-139-5p
- mmu-miR-3470b
- mmu-miR-1197-3p
- mmu-miR-3105-5p
- mmu-miR-298-5p
- mmu-miR-466k
- mmu-miR-216b-5p
- mmu-miR-330-5p
- mmu-miR-3102-5p
- mmu-miR-3085-3p
- mmu-miR-486a-5p
- mmu-miR-145a-5p
- mmu-miR-224-5p
- mmu-miR-466n-5p
- mmu-miR-466d-5p
- mmu-miR-362-3p
- mmu-miR-1264-3p
- mmu-miR-294-3p
- mmu-miR-335-3p
- mmu-miR-329-3p
- mmu-miR-19b-3p
- mmu-miR-302b-3p
- mmu-miR-326-3p
- mmu-miR-466f
- mmu-miR-7a-1-3p
- mmu-miR-7a-2-3p
- mmu-miR-466l-5p
- mmu-miR-5125

microRNA set: regulation of reactive oxygen species metabolic process (GO:2000377)
